Organism: Mus musculus
Source: Rat Genome Database disease ontology annotations
Evidence codes: IMP mutant phenotype; ISO sequence orthology

Genes annotated directly (8):
- Hif1a (hypoxia inducible factor 1, alpha subunit): treatment, ISO PMID:23537149
- Vegfa (vascular endothelial growth factor A): treatment, ISO PMID:23537149
- Mmp9 (matrix metallopeptidase 9): treatment, ISO PMID:23537149
- H19 (H19, imprinted maternally expressed transcript): ameliorates, IMP PMID:31127201
- Hmox1 (heme oxygenase 1): treatment, ISO PMID:23537149
- Thy1 (thymus cell antigen 1, theta): treatment, ISO PMID:23537149
- Ngb (neuroglobin): ISO PMID:22553688
- Ptger4 (prostaglandin E receptor 4 (subtype EP4)): ISO PMID:12821538

Disease: retinal ischemia
An ischemia that is characterized by restriction in blood supply to the retina.
Identifier: DOID:12510
Parent terms: is a retinal vascular disease; is a ischemia
